Set: protein methylation
Species: Homo sapiens
Database: Harmonizome dataset GO Biological Process Annotations 2023
Description: The addition of a methyl group to a protein amino acid. A methyl group is derived from methane by the removal of a hydrogen atom. (Gene Ontology, GO_0006479)
Link: http://amigo.geneontology.org/amigo/term/GO_0006479
Set type: biological process
Association: gene-biological process associations from curated gene annotations
Measurement: association by literature curation

Genes (36):
ATPSCKMT, BHMT, CAMKMT, CARM1, CSKMT, EEF1AKMT1, EEF1AKMT2, EEF1AKMT3, EEF2KMT, ETF1, ETFBKMT, GSPT1, HEMK2, ICMT, LCMT1, METTL21A, METTL21C, METTL21EP, METTL22, NTMT2, PCMT1, PRDM12, PRMT1, PRMT2, PRMT3,
PRMT5, PRMT7, PRMT8, RAB6A, SETD3, SNRPB, SNRPD3, TRMT112, TSLIG3A, TSLIG3B, VCPKMT
